# ganglioside GP1c binding (GO:1905577)

Organism: Homo sapiens
Source: miEAA, GO Annotations indirect mature

microRNAs (39):
hsa-miR-24-3p hsa-miR-1197 hsa-miR-1233-3p hsa-miR-3689d hsa-miR-5010-5p hsa-miR-210-3p hsa-miR-27b-3p hsa-miR-92a-2-5p hsa-miR-4447 hsa-miR-7111-5p hsa-miR-377-3p hsa-miR-615-3p hsa-miR-939-5p hsa-miR-5680 hsa-miR-6134 hsa-miR-1343-5p hsa-miR-6827-5p hsa-miR-6799-5p hsa-miR-23a-3p hsa-miR-4525 hsa-miR-19b-3p hsa-miR-149-5p hsa-miR-6870-5p hsa-miR-4665-5p hsa-miR-19a-3p
hsa-miR-191-5p hsa-miR-6851-5p hsa-miR-130b-3p hsa-miR-6825-5p hsa-miR-339-5p hsa-miR-625-5p hsa-miR-324-3p hsa-miR-5698 hsa-miR-1275 hsa-miR-335-5p hsa-miR-23b-3p hsa-miR-27a-3p hsa-miR-4472 hsa-miR-4723-5p
